Microcephalic osteodysplastic primordial dwarfism types I and III
Homo sapiens, Orphanet rare diseases and associated genes

A rare, severe, primary bone dysplasia characterized by intrauterine and postnatal growth retardation, microcephaly, facial dysmorphism, skeletal dysplasia, low-birth weight and brain anomalies.

Identifier: ORPHA:2636
Parent terms: is a Microcephalic primordial dwarfism; is a Slender bone dysplasia; is a Rare disease with glaucoma as a major feature

Associated genes (1):
- RNU4ATAC (RNA, U4atac small nuclear): disease-causing germline mutation(s), PMID:21815888 PMID:23794361
